GO term: lens placode formation involved in camera-type eye formation
Species: Gallus gallus
Database: Gene Ontology annotations
Description: Establishment and formation of the optic placode, paired ectodermal placodes that become invaginated to form the embryonic lens vesicles.
Identifier: GO:0046619
Synonyms: optic placode formation in camera-type eye; optic placode formation involved in camera-style eye
Parent terms: is a lens placode formation; part of embryonic camera-type eye formation
Aspect: biological process
Evidence codes: IEA electronic annotation

Genes annotated directly (1):
- PROX1 (prospero homeobox 1): involved in, IEA
